Gene list: Rheumatoid Arthritis
Species: Homo sapiens
Database: Harmonizome dataset DisGeNET Gene-Disease Associations
Description: An arthritis that is an autoimmune disease which attacks healthy cells and tissue located_in joint. (Human Disease Ontology, DOID_7148)
Link: https://www.disgenet.org/browser/0/1/0/C0003873
Set type: disease
Association: gene-disease associations curated from genetic association studies
Measurement: genetic association by data aggregation from genome-wide association and other genetic association studies

Genes (2428):
MMP20, SLC7A4, AZGP1, RIPOR2, PAM, CRABP1, BANK1, DEK, MPIG6B, IL18, H4C16, CD59, TNFRSF25, MAP2K4, PROM1, RAG2, P2RY12, RORC, HOXD11, RASL12, ROS1, CSE1L, NCOR1, CSF3R, WARS2,
HK1, BMP4, AQP1, ARC, H4C8, MT-CO1, GTF2I, UCP2, PER2, NR2C2, JAK1, SPRY2, KCNMA1, CFLAR, UGT1A6, SHH, INTS4, ICAM1, TERF2IP, ABCC3, MAP2K1, BAIAP2L1, SST, WARS1, IFNL2,
MBNL1, TRG, CXCL10, SLC16A4, NOTCH1, FAT1, HLA-C, DNASE1, DLEU7, LBP, FSCN1, TP63, IL16, INSR, PBX2, CXCL16, MYBBP1A, RAB40B, SH3BP2, CYP2R1, ELMO1, CDC42EP3, MUC1, IRF8, HRH4,
IL12RB2, SYNM, RAMP2, PELP1, PF4, ACTA2, CSRP3, DRD2, MMP10, JAM2, IL6R, HECTD4, NAV2, KLK3, FGF2, ADAM10, CYBB, KCNIP3, REM1, NLRP3, OCLN, CXCR4, ENO1, BTNL2, CSMD3,
NFATC2, MCCD1, PADI3, SLC16A3, SETD2, HLA-DMB, SEMA6A, CD19, RPS18, ICOS, NGF, HCRTR1, NR4A2, C6orf47, DHODH, TIPE2, IRX5, SUB1, CSNK1E, ASPA, RRAS, RTL1, ZC3H12A, PYCARD, POMC,
BCR, HOXD10, SLPI, PIWIL1, HAVCR1, CD70, ALOX5AP, RAC1, MRE11, CRHR2, SLC11A1, AHR, ALPP, UCN, TFF1, NKX2-1, WIF1, PGR, PTGES, UNC5B, EFEMP1, VCAM1, SUPT20H, LY6G6F, URI1,
SPATA2, BIRC3, YAP1, XRCC4, PUF60, H4C1, LGALS1, SELP, ZNF423, PPARGC1B, SELE, CD36, HNRNPA2B1, BCL2L11, PPIA, PLAAT4, TREM1, EFNB2, KRT5, MAP3K2, BACH2, FGFR3, STS, SLC40A1, NFATC1,
ANGPT2, SLC12A9, HDAC3, FGB, NDST1, LGALS9, IKZF2, CENPE, CALCRL, RXRA, LTA, TIMELESS, MAGI3, PLAU, ADIPOR1, PDE3A, SLC5A7, ITPR2, PRDM1, ERCC2, CASP5, SLC28A2, SOCS2, CYP2B6, LCE3B,
MX1, NCF4, SPRED2, CEP89, GH1, DOT1L, GPR15, PRMT5, HLA-DOA, HAVCR2, HDC, CDKN1B, CARD8, DDA1, ADIPOR2, CD1D, HSP90AA1, FKBP5, ARHGAP24, TRIM3, CYP2E1, HLA-DRB1, CEBPD, PIGR, HRAS,
NQO1, NFKBIA, EXOC4, MOK, OLR1, CCR4, CCL4, PROP1, GALNT18, IL6ST, PPT2, GPBAR1, RAD51B, SPP1, IFNA1, ADAM11, GNB3, ZGLP1, TACR1, TBX21, EZH2, TREH, H4C2, CCR7, PLK3,
CTLA4, ARID5B, MAPK3, CALM3, SP1, PECAM1, SERPINA3, CREBBP, CSF1, MNAT1, ZNF175, CP, PYDC1, DNMT3B, PI3, RIMS2, SLC22A1, PITX2, CHST4, SYNGR1, MMP19, IRF1, F2R, KYNU, IKZF3,
PCSK6, AGTR1, DECR1, PRG4, CD163, STXBP6, STRA6, PRDX6, EDNRB, HOXD9, PAK1, MAB21L2, PTK2, KANK4, REG1A, OAZ1, NKAPL, SAAL1, CX3CR1, PSMB5, CPOX, AGPAT1, IGFBP4, LILRA3, TNFAIP2,
INS, SLC22A4, ADRA1A, HSPA1A, ARG1, LCN2, CD8A, BMP2, C3AR1, CAT, RMDN3, HSPBP1, PLCL2, ATP6V1H, HSPA4, MACIR, KAT5, MIF, MRPL17, MASP2, PTGS2, MCL1, FBXW8, ISG15, CTSL,
EOMES, RUNX2, FCGR2C, IL15, ERV3-1, KIR2DL2, ACP1, CD69, IL22RA1, NXF1, NTN1, COTL1, TXNIP, CYP26B1, S1PR2, ZNF679, DHFR, HAS1, SLC52A1, VARS1, COL4A5, MGAT5, TNFRSF12A, CD247, CAPRIN1,
CDA, UCN2, YY1, TERT, GGH, GRP, GRK1, FCRL3, MAP3K11, TSLP, ACAN, C5AR1, TGFB1, CCL22, BMS1, MDK, KIR3DL1, ABCC11, HSPB1, RNF5, IL19, HLA-DPA1, KRT20, SNAI2, MSI1,
NLRP6, BECN1, CCL13, CRISP2, PIK3R3, ADAMTS7, HSD17B6, TMPO, ADAM17, RAVER1, NCF2, ARHGEF2, LBH, PSMB6, TGFBR1, PRAM1, NOD1, TG, TEP1, AFF1, CDK1, TAL1, CD226, SNW1, SEMA3A,
IL12RB1, CD79A, MSH5, FGFR1, BEST1, CCR2, CA2, ST6GALNAC5, GPI, NMNAT3, SOX5, PCSK9, DKK1, SLCO6A1, LCAT, PIK3CB, EPHB1, ADAD1, SLC7A9, REL, KIR2DS5, IL5, MPO, TNFSF15, CA1,
DCLK3, TEF, CXCR3, GFRA1, CHN2, IDO2, ASIP, ANXA3, CA3, CBLIF, CLEC16A, EPHB2, IBTK, KLF6, CHUK, UCN3, SLC6A11, QPCTL, ATF6B, REN, NR3C1, NAT10, CTH, RUNX1, CLEC7A,
IGFBP3, CTHRC1, IRAK1, LPAR2, GCH1, HLA-G, TPO, ESR1, CASP12, SOCS3, CDKN2C, MMP3, KLK1, CYP21A2, SRP54, CELF2, ABCC4, PPP1R11, TRIM39, ABHD6, KPNA1, JAK3, SDF2L1, FGF7, SUMO2,
DHX16, ACP5, ASRGL1, CLTA, DDAH1, SOD2, NCR3, ATOH1, THBD, MUC5B, TNIP1, MFAP1, IMPACT, B3GNT9, ITPR3, FURIN, NR4A3, MTR, ALPK1, IL9R, NPAS2, CCK, PCYT1A, CLIC1, KLF4,
DNER, CD83, RPL17-C18orf32, PIWIL4, ADGRE5, EBI3, TMPRSS13, SSB, CYP1A1, ZNRD2, JUND, SLC8A3, RBP4, KLF2, EGR1, ANXA6, MICA, HSPB8, ERBB3, IL13, TYRP1, IL12A, RBM45, IL2RG, CCR10,
CLU, COXFA4L2, ATN1, TARP, EDN1, ILF3, NHS, TP53, SHCBP1, HRG, AR, IL17F, CISH, GCFC2, PCBP4, PSEN1, GDPD5, GATA3, PTPRU, DDIT4, CCL23, PSTPIP1, GHRL, PSMD9, NT5E,
RMDN2, CD58, MAP3K3, NAF1, TPH2, NONO, ANXA1, GPRC5A, ADAMTS3, ARRB1, SHBG, CFB, RHBDF2, TPT1, ISG20, CALM1, IP6K3, MMP17, NAT2, FADS2, VPS37C, GPER1, TAP1, TRAF5, ALOX15,
LEP, SLC7A5, PIK3R2, CYLD, TFDP1, PLK1, NFKB1, SIK1, SFRP1, CLEC4E, PRF1, E2F2, ORAI1, UQCC2, UGCG, NELFE, AIRE, NADSYN1, IL18BP, CCL17, APOL6, MMEL1, MAP1LC3A, AHSA1, XIAP,
PRDX2, LPA, MUTYH, TNFRSF1B, UGT1A7, CYB5A, AURKA, IL11RA, ITGA1, CLEC6A, ANPEP, TNFRSF8, ZCCHC2, SEMA6B, HLA-DRB4, ETS2, DKK3, CXCL5, CXCL2, GORASP1, HMGA2, BGN, EIF4G1, CPB2, CSF3,
CCL3L1, FHL5, FCGR3A, FOXO1, SCLY, CRYGD, KHSRP, CAV1, IRAK2, DEDD, PCNA, TBC1D9, CDK6, ADGRG1, HSPA8, SLC22A5, FLACC1, KIR3DL2, WHR1, LMNA, NRM, RAF1, NCAM1, ITGAL, MAP4K3,
CCN6, MSC, CDK7, TNFAIP3, PIM1, P2RX5, SRSF11, GPC1, TNFRSF1A, PCBP1, IRF3, FADS1, QTGAL, ADAM8, MGARP, SYBU, SESN2, RBP2, VDR, ELAVL1, WNT10B, ANGPT1, EGLN1, ADAM15, ASF1A,
FOXC1, MTDH, RTKN2, PDE4D, MUCL3, NME1, HPGDS, H4C6, FGF4, PLAT, IL17B, ZKSCAN4, ACTBL2, BMAL2, TYMS, NR2F1, DKK2, IRX1, LOXL2, NUP88, PCDH15, CEP70, ADAMTS12, SUMO3, LRAT,
MUC22, AMH, MARCHF1, DNASE1L3, FAP, ITIH1, TMEM60, ALDH1A2, GABPA, LTB4R2, FCGRT, KITLG, VEGFD, DGKQ, CSTF3, UBE2N, VPS52, FHL2, COG2, PNPLA2, CHP1, ENG, MUC3A, EPHA1, BATF,
RAB14, PLAUR, CUL5, LAG3, IFNGR2, ENPP1, DICER1, TLR5, PRRT2, GZMA, POLD1, ICAM3, PIN1, ATG16L1, MBD4, TRIM40, OR5V1, FOXJ3, DBR1, MYC, DCTN6, BRD3, DLL1, IKBKE, MKI67,
PDE4A, UGT1A10, CD2, IGFBP1, HLA-DRB3, ERICH1, CYP7B1, IFNA13, CPAP, PDLIM7, CD44, DNAJA2, CBLL2, CCL14, CNTRL, SDC2, SERPINH1, LMLN, COL1A1, H4C4, SIGLEC7, NR1I2, HLA-DPB1, NFIA, CDK4,
CYRIB, B4GALT7, S100A11, CDH11, CYP4V2, LRG1, CHRNA7, BCL3, CLEC5A, PFKFB3, CCL3, PDS5A, TBX1, CCN2, GNAQ, ERBB2, GPLD1, CDK2, VSTM1, GIN1, PDIA3, ATF2, ATP1A1, TIE1, EGFR,
PRCP, CCL26, VTN, RABGEF1, CLEC1B, CST3, HARS1, TEK, COLQ, HGF, RCAN1, HMMR, EREG, MAPK9, NFKBIB, SAMD9, SLC19A1, IVNS1ABP, CD109, PGF, FOLR1, CD34, PKN1, IFIT2, CFH,
IL37, PER3, TNFRSF10B, ZBTB38, IL34, LOC102725035, RMDN1, CCL5, CIAO3, ODF1, FLT1, POU2F2, RARRES2, SULT2A1, THEMIS, PPM1D, GRK2, NELL1, TMEM187, COL11A2, OSMR, RHCE, RAP1A, PGBD1, PXK,
EXT1, HLA-DQB1, TNFSF11, CSF1R, BAX, ATF3, BIRC2, MTRR, H4C11, HDGF, TRPV1, SRC, CAST, FBXO2, CLEC10A, ACOXL, TMEM158, LIG4, CRABP2, SEMA7A, TLR9, CEACAM8, CRHR1, TNXB, PTCH1,
SERPINF1, HIVEP3, CD40LG, C9orf72, POTEF, HNRNPDL, AKT2, SERPINC1, OSCP1, TCN2, RAPH1, PTH, FCGR3B, A2M, TPSAB1, MASP1, GDF5, TNIP3, IGF2, GABBR2, IL1RN, RARG, CD6, THOP1, NEU3,
HSD11B2, EFEMP2, SIGIRR, RARB, TGM2, LAT, SEMA4D, CCL28, UGT1A1, C4B_2, CREB1, SFTA2, SLC14A2, MTNR1B, HES1, PPAN-P2RY11, RHO, GLB1, TLR1, POU2F1, ITGA2B, SENP1, H4C5, TIA1, TRPV2,
TET1, P2RY2, MTMR3, WNT16, CD28, TNFRSF14, MMP16, ENTPD1, CCR5, FLT3LG, ISYNA1, P2RX3, PARP9, SDC1, IL27RA, CTSD, PGLYRP1, NRP1, RPS6KA5, LYVE1, KRT13, HAS3, IFI16, PTPN11, SPRY1,
CDK2AP2, SYNGAP1, TCF3, MTHFR, NAMPT, DNTT, NRSN1, TPD52, CD244, MAST3, NFE2L2, VEGFC, OSCAR, ATF7IP, TSC22D3, TTR, SAA4, HCG22, GDNF, S100A8, CD160, KPNA2, FRZB, DCTN4, SMAD7,
PHACTR3, TGFB3, YME1L1, SMG1, ENPP2, CD46, TRAF1, KMT2A, POLG2, DNAJB6, GRB2, TRAF3IP2, NPSR1, ADRB3, P2RX1, JUN, GSDMB, MAP1LC3B, TIRAP, IL23A, AGTR2, SLC2A3, CYP17A1, UBTF, SPHK2,
LY6G6D, CYP2C19, PTPRK, GDF11, PSMB8, UQCRFS1, DUSP22, FGF1, CXCL9, CD3E, PON2, KIR2DS1, TTN, ZFP36, TRPS1, ZNF595, TNPO3, H4C9, PARP1, PPIG, ACACA, CCRL2, FOSL1, RASGRP2, PIWIL2,
HSPA1B, ADGRE2, CNR1, NELFCD, LY6G5C, AGBL2, BCHE, BTLA, CCDC88C, CABIN1, CD38, EXOSC1, ESRRB, TAC4, GNL1, VIPR1, SIRT1, CLDN7, SIGLEC1, KRTAP5-9, SLCO1C1, DPEP1, IGF1R, GADD45GIP1, PSIP1,
PHEX, HDAC5, DNASE2, IFNGR1, IL21, SMR3A, IL27, PLA2G2A, UBL5, F2, BAG6, CD82, SPAG11A, H4C15, IL25, EPB41L5, VWA7, GSTM1, PML, RFC1, FAM167A, CTSK, ADA2, NCOA3, HMGCR,
CCN5, IL10RA, LILRB3, MMP14, CCN4, ERG, MARK2, PLG, IL12B, GPR42, SLC17A2, MEFV, BANP, PLA2G10, TYRO3, AOC1, CR2, LRRC18, RSPO2, SLC38A1, FGF9, B4GALT1, H2BC12L, PCNP, HSPB2,
IFIH1, TMED7-TICAM2, CCDC134, FAM53B, CLEC4A, ROBO3, H4C13, CXCR1, C1QTNF3, A1CF, MSMB, CSF2, IL18R1, RGCC, IRAK3, RGMB, PRKCB, TAB2, TINAGL1, PRKCQ, EMD, AMD1, SLC17A5, DDAH2, TSPAN5,
FLG, EFHC2, APRT, HDAC4, HSPA5, SAA1, IL5RA, AGER, KIR2DS3, BCL2, LY96, PRELP, GUSB, ENGASE, PDCD1LG2, SAA2, CLSTN2, PLD4, CCL11, TXN, HDAC6, SLURP1, CRIPTO, VEGFA, MOS,
KIF26B, PLA2G4A, P2RY11, NCOA5, CCL4L1, NOD2, SMUG1, RET, CNTFR, ZBTB7A, MUL1, AIFM2, ACTG1, IL4I1, LAMA3, TMEM235, PLCL1, GAS6, DSPP, IL20RA, IL9, FLT3, KCNQ1, FGF13, TPP1,
ZDHHC2, SNAPIN, NDUFS3, AKIRIN2, MYO9B, NDUFA13, IL1RAPL1, MAP3K5, LECT2, CXCL13, RNASE3, SARDH, DUSP8, MUC3B, CDC42EP1, BCL6, MMP7, LCE3C, HAPLN1, MUC5AC, FPGS, REXO1, STAG1, P2RX6, GSTT1,
KDM6A, RPP14, RPS19, LTB, CD74, PGK1, ARG2, WDR11, TYMP, SH2B3, TRPM2, S100A10, LOC102724334, RAB8A, APOB, GCLC, MECP2, NMT1, FST, TRPC5, FCN1, GNA12, BLTP3A, GSDME, EIF4EBP1,
AFF3, TCF7L2, PDGFRA, CIZ1, CNN2, LGALS3BP, N4BP1, PRSS2, SLC17A4, PADI4, WNT3, RPL17, SIAE, EBNA1BP2, PDE7A, DCC, TICAM2, ASAH1, BGLAP, GSTP1, HOXD13, MSTN, MICB, TLR7, MALT1,
IKBKB, CALHM6, CDK5R1, NCF1, PSMB9, TMED7, HSPB3, ARMH1, ALCAM, SLIT3, TP73, SELL, MCAM, GIT2, ZNF644, AIMP2, LTB4R, SH3PXD2A, BCL2L12, AHSG, IL3, FABP5, GDF15, DBP, BBC3,
LAIR1, GSN, CCNG2, ZNF334, EHMT1, GRPR, IDO1, APC, MARCKS, CXCL12, JAZF1, LSP1, CYP3A5, TNFSF12-TNFSF13, ABCC2, CD48, HIPK2, AAAS, JAG1, RECK, CPA1, AMPD1, CALM2, SYT1, ACE,
ALOX5, GAPDH, VPREB1, RPS6KA3, TNFRSF9, POU3F1, FOS, SUOX, SMS, SAT1, TIMD4, NFKBIL1, PGM1, CYSLTR1, RCAN3, ARHGEF5, DENND1A, PTEN, CCL19, DCLRE1C, CHRM3, GPR39, PIM2, PPP1R2C, INSRR,
COMMD1, CYP3A4, SCG2, GDE1, H4C3, DNAJC14, ANKH, ACSBG1, MIA3, ADM, TLR8, CRH, IL17RA, ADAMTS4, TIMP2, FGD1, BMP5, MINDY4, INHBA, HTR2A, DOCK2, CCL24, LTBR, ATR, REV3L,
PSMG1, PSG5, GLCCI1, OXA1L, CD248, PTN, SNAI1, TRB, S1PR1, NCOA1, NBN, RNASE2, MUC4, RPS6KA4, DR1, PAPOLA, SLAMF1, EBF3, ADI1, CDKN3, TRIM26, KLRC1, TREX1, HSPD1, CILP,
ITCH, BCL2L1, CYCS, IL23R, ACR, C3, GSK3B, GGT6, TCEA1, ABCC6, HMOX1, IL1RAP, DDX39A, IL15RA, MITF, C1QTNF6, TIGIT, MMP13, PRL, PAEP, KIR2DL5B, DCDC2C, H4C14, LHX2, SYVN1,
LOC105375355, THBS1, ODC1, PPIL4, C4B, AREG, AIMP1, ARPC1A, ITGA2, GADD45B, PPBP, GPC5, CASP7, CXCL6, SDC4, P2RX7, TRPC1, ENOX1, GLI1, EGF, SELENOS, PTPRJ, CCL7, TRA, GRIK4,
SLC46A1, GLS, UNG, FCRL4, ADAR, ERAP2, BRAF, CRIPTO3, EGR2, SRL, SUMO4, LST1, IL10RB, PTBP1, S100A1, TAPBP, CFTR, DCK, TTC38, CIP2A, MAP3K4, MTF1, SMPD1, ARL15, DDX39B,
VSIG4, ADORA2A, CD93, LONP1, FADD, TFPI2, TBX3, PCLAF, GEM, SRGAP1, CCL25, ITGAX, IL1R2, DNMT1, SPSB1, PRR12, LILRB2, GNS, ABCC8, LAMTOR2, SPHK1, KLF12, MMP9, SFRP5, FGF23,
GRK6, INPP5D, BMAL1, CHAT, RARA, TAP2, OSM, MON2, PPP1R1A, TCF19, ITGB2, CREBRF, NOTCH3, PRKCZ, CD86, TBCA, CIC, POT1, CNTN2, DMD, ADIPOQ, USO1, LGALS8, SRY, GATA2,
MSH3, TNNI3, APOA2, FPR1, FGF21, LBR, AKT1, NFIL3, BSG, IL26, IRAK4, PTGER2, YWHAZ, OPRK1, COL9A2, RO60, TEC, TRAF3, CACNA1S, CLN8, COG6, PAG1, ADA, KRT7, ALDH1A3,
LILRB1, IL1R1, AGBL3, KIR2DL5A, ITGAE, CNR2, FSTL1, LRPPRC, GARS1, IL18RAP, CUX1, NCKIPSD, STAT4, VIM, IFNB1, GPSM3, HSPA1L, TACR3, LPIN2, IFI44L, ASPN, TRPV4, MDC1, ANKRD55, C2,
LOX, ATM, ITGA4, GCK, KAT2A, MDM4, MBP, PLA2G1B, IL36B, HOXB2, TAC1, HAMP, HEXB, METTL3, ICOSLG, GDAP1, NFYA, CUL1, SERPINE1, UTS2R, IER3, MYDGF, CYBA, RMC1, AFP,
WDFY4, LNPEP, IFI44, TNFRSF4, SUMO1, LILRA2, TAGLN, POSTN, MS4A1, HOXD4, CDKN2A, ETS1, MT-CO2, PRMT1, PRDM16, TFF3, OGG1, COX5A, MAP3K7, GC, S100B, MMP8, ZNF391, IL2, CTSB,
MARK1, FIP1L1, CCR1, XCL1, F9, TRIM31, KIR3DS1, FCER2, CD14, IL20RB, NFKBIE, B3GAT1, GRHL3, UBE2L3, MDGA2, MARCO, LYZ, FLT4, TLR2, PSMA4, TBPL1, AIF1, CASP3, MST1, HDAC9,
HDAC1, DHX32, IL10, ITGA9, KLRD1, CASC3, SFTPD, KDR, RGS12, MPP1, IAPP, CAPG, KIR2DL1, TPI1, HYAL2, ZFYVE9, IL1A, DPP4, TNFSF14, DST, IRS1, ASPSCR1, CD209, BTN1A1, DEFA3,
PDCD5, COL18A1, CTNNB1, PIK3CG, CR1, CHID1, PDGFD, CD55, MAPK8, DLG2, FTO, CIB1, TXNRD1, CASP1, CD27, EIF4E, PTK2B, MMP1, STAT5A, NNAT, CCR3, AICDA, CRK, SDC3, ATAT1,
POLDIP2, S1PR3, PIK3CA, SMO, ITGAM, MIA, LRIT1, RNF2, COMP, ADCYAP1R1, CXCR6, FOXO3, TFEB, LPAR1, NLRP1, BDNF, HSD17B8, PCSK1, IL7R, JTB, RSBN1, CDKN2D, BCL2L15, MMRN1, HLA-DQA1,
ABCF1, GPR65, NR1I4, CCR9, PKD1, ARRB2, GPR3, RRM2, IL24, ABCC5, RELA, COL1A2, ACTB, OPN1LW, MBD2, ZSCAN26, HMGB1, SSTR4, GRIA1, HLA-DQB3, P2RY1, IL17D, VIL1, XRCC1, DHCR7,
S100A12, IL22, TNFSF13, TAT, KLRC4-KLRK1, ABCB1, CD276, SPESP1, MFAP4, IGFBP6, GLP1R, TLR4, LOC105379528, BMP6, SOD3, CYP1A2, PHLDB1, PTHLH, C5, EHMT2, CAMKMT, F10, GTF2IRD1, KLRB1, UGT1A4,
GABBR1, CPB1, MUC2, ACTN1, GJA1, GPX1, CD4, TRAF6, ELAVL2, MMP25, MT-ND1, PRKCH, CEBPB, ALDH2, JAK2, CPQ, PRSS55, CASR, SLC22A2, VWF, TNFRSF11B, PIK3CD, TNFSF10, MIB1, CCL8,
EGFL8, STIM1, HSD11B1, PRRT1, KIR2DS4, ATP6V1G2, TGIF1, HP, ZPBP2, MBL2, RIT2, CREG1, PHF19, TNFSF9, MSRA, NPPB, NLRX1, LVRN, MMP15, ABO, OS9, ATRNL1, IGF1, RIPK1, CASTOR1,
LOC102723407, UBASH3B, POU2AF1, ANO8, MAPK1, TMED2, PDLIM3, PPAN, TNNC1, CD40, IL4R, ABCG2, KLRK1, RETN, CXCL3, VARS2, ALOX12, DNAJB4, UGT1A8, CIAO1, IL33, CTIF, PDE2A, ADORA3, POU5F1,
CX3CL1, ITGB1, H4C12, PPM1A, SACM1L, ETFA, MERTK, CD1C, PRKCA, SMTNL2, ASIC3, CIRBP, SERPINB2, MTX1, BLTP1, HLA-A, ISL1, MYD88, PRORP, CRP, PARD6A, SAR1A, DNAH8, GRAP2, CDK5RAP2,
NLRC3, NPPA, SNCA, PRRC2A, NOX4, LINC02210-CRHR1, HARS2, ATP6V1G1, CXCR5, PLD1, LILRA1, TCP11L1, DDX6, DEFA1, SMAD1, GZMM, SGCG, SFRP2, RGS1, APOM, PROC, NLRC5, CPA4, CHI3L1, GSTM2,
CYP19A1, CCN1, SH2D1A, VDAC1, CD47, LY6G5B, GYS1, IFNLR1, PSMD12, CFDP1, BRD4, CRIP3, PTPN14, CAV2, THY1, ASPM, SSRP1, DDR2, IFI27, HOOK1, BTG3, PTX3, ID1, CHST3, GREM1,
SOX4, PPP1R10, GRK5, MAPT, CD80, HIP1, ATIC, LPAR3, TNFRSF17, CHD7, LRP5, SMOX, ITGA5, CRISP3, MAP2K7, TBX5, RB1, CCL18, RDX, HSPA14, TNC, KNG1, MMP2, B3GNT2, IL1B,
OR2H2, TRIM15, CREB3, DUSP1, DEF6, DVL2, NAA25, TGFBI, TNFSF4, SGCZ, SERPINA1, ORMDL3, TNFSF12, IL20, TYK2, TADA1, TF, SOST, BRD2, HAGH, GHSR, NDUFA7, ZNF292, CCND1, CALD1,
FPR2, CTSC, DYRK1A, TGFB2, COL4A1, PHRF1, CLDN1, ALB, PPARA, CDAN1, AMACR, TNFRSF6B, CDC42, CRKL, KIFBP, UTRN, VAV1, BDKRB2, MYCN, LRP2, CASP10, IL17RD, AGXT2, IFIT1, CXCR2,
CD9, STAT1, SLC44A4, CCL4L2, ZNF302, ITGAV, SATB2, GART, SFTPA2, SCO2, NUP62, SQSTM1, STAT3, SRF, UHRF1, IL17A, APOA1, BRS3, LRIG1, MAPK10, KRT8, SETMAR, CXCL11, SFRP4, OLIG3,
HNRNPC, NECAB2, CDSN, SLC52A2, STEAP4, PLCG2, QPCT, MARF1, PHTF1, EMCN, DNAJB1, SPAG11B, TRIM39-RPP21, MUC17, TNFRSF18, UNC5C, PPARG, SERPINF2, ICA1, ENHO, STATH, CD274, GCHFR, FOXP3, TYROBP,
ASCC1, SPA17, ACOT7, CASP8, NPC2, EBP, CLEC12A, AGT, BRD1, RABEP1, DDR1, ACKR3, ADRB2, RPSA, HOXC6, CCR6, TRAP, VPS51, RASGRP1, MSH6, TRIM10, F3, SPARC, FSTL3, MYO18B,
RNF19A, PLEKHO1, CD5, GDF2, DNM1L, CDKAL1, PLD3, IL2RB, MTA1, LIF, CCL27, PLTP, RNASEH2B, PDPK1, HPSE, LRRC31, ACTG2, EBAG9, EDNRA, PTGER4, VTCN1, SMAD3, FLNB, PAX5, GCG,
KIT, NEBL, RPS4X, HLA-DRB5, DUSP2, GGCT, TNFRSF10A, AHI1, TSPO, TESPA1, HK2, FTL, PTPN2, PIR, GPT, PRAP1, PRDM10, IFI35, G0S2, RBFOX1, TAGAP, CLYBL, APOE, GRN, ASIC1,
VIP, FOLR2, JUNB, SF3B6, AQP9, PBOV1, RPP21, FCGR2B, MAPK14, AKR1D1, CD2AP, NLRP2, MTOR, TRD, SPR, NOTCH4, PSMD7, WNT5A, CSF2RA, GATA1, RORA, ITSN1, NTRK1, SMG7, LOC102724971,
EPAS1, CCL1, TRIM21, CAMP, IGFBP7, PDPN, ARHGEF7, NOS2, PON1, SLC2A1, LANCL1, SOD1, TREM2, LAIR2, RCHY1, LAMP3, ELANE, PTMA, CTSS, TNFSF13B, POTEM, WNK1, MOG, TGFA, HTRA1,
PEBP1, CDCP1, SLC60A2, BHLHE41, STC2, IL32, HESX1, GP6, ZAP70, TERF2, NEDD9, ASB15, PTPRC, MMP12, CTRB1, HLA-DRA, SEC14L2, FUT4, NR1I3, FCRLA, RYR1, PDK1, KAT7, PRTN3, SIRPA,
THNSL2, IGH, MRC1, FOXO4, IFNL1, IL38, DHX40, TM7SF2, P2RX4, TLR3, MSH2, PDC, MAGEE1, CCL20, RNASE1, HLA-DOB, FAS, ADAMTS5, CCHCR1, CDCA5, F2RL1, SGSM3, ANXA5, RAC2, ALDH1A1,
CCL2, BCS1L, WDR26, CXCL1, TNF, STAT6, GAB2, CEMIP, BMX, HLA-DMA, RBPJ, SIGLEC9, TSBP1, ZFP42, CXCL8, ADRA2B, MECOM, CSK, KLRC2, MAL, CCL21, IL17RC, P2RX2, ITGA6, SGCA,
FBL, HIF1A, ROPN1L, CDKN1A, KIR2DS2, SCD5, FCGR2A, CD68, HFE, FOSB, TRPM3, COL2A1, AMOT, HSP90B1, CSNK2B, PAK3, JAM3, ELN, LGALS2, EPO, SPZ1, WDR27, PDCD1, ST6GAL1, PARP2,
KHDRBS1, HEXA, STAT5B, P4HB, BTK, SIRT6, TMEM147, IGFBP5, FN1, IL2RA, LRPAP1, TAX1BP3, HLA-DQB2, PRKN, ADAMTS9, MET, SLC6A2, ACAD8, TPMT, PADI2, IFNG, NR4A1, ANGPTL4, CMKLR1, GADD45A,
CIITA, GATA4, PKD2L1, FCGR1A, EIF2AK2, ZNF469, CCNB1, SKIC2, PPP1R15A, LOC102724428, ANXA4, FLNA, KDM6B, KRIT1, XPR1, SH3BP4, NUCB2, MIP, FASLG, FCN2, TXNDC5, WNT1, SPAG16, CD63, KL,
XBP1, GPANK1, CHEK2, SLC3A2, ANP32B, IL11, MDM2, PRDX5, TPPP, CARD9, TLR10, NEU1, APP, PTPN22, AKAP12, SAPCD1, AHNAK, ANG, KRT16, MPG, SEMA3C, ZBTB16, KIR2DL3, HLA-E, HLA-B,
HCLS1, SLC5A5, HPRT1, EFNB1, APLN, BIRC5, UBASH3A, SCD, DAXX, EPHA3, TIMP1, MANF, BCL2A1, RPL37A, TIMP3, ELK3, PLB1, GZMB, APCS, LRP6, LRP1, KCNA4, BMP10, IL21R, IRF4,
IL4, COX8A, SOCS1, CCT3, NFAT5, LIFR, ADRM1, BAK1, NOS3, ANXA2, CALR, BLK, C4A, CD84, IL6, CYP2D6, LDLR, GTF2H1, PLEK, PTGS1, ZC3HC1, TMEM179, TFF2, KIDINS220, COL12A1,
SLC25A12, ROBO1, NOS1, KIF5A, APAF1, RAP2A, CLOCK, BPI, ESR2, KEAP1, CAVIN2, CFAP20DC, CHGA, ATG5, SOAT1, ELF3, RAG1, RABEPK, APOBEC3C, CYP26A1, LCK, S100A9, MOBP, TACR2, PRDM8,
ITIH4, OR2AG1, GSTK1, TNFRSF11A, S100A4, NUMB, FHL1, PADI6, LY6G6C, ABCA4, NKAP, IRF5, LGALS3, TNFRSF13C, AIM2, MAPK13, OR12D3, G3BP1, FOXJ1, TLE3, CD22, IL7, PSORS1C1, SEMA4A, PIEZO1,
FAM107A, HLA-DQA2, PPCDC
